Organism: Rattus norvegicus
Source: Reactome, Enrichment Map gene sets
Note: members projected from human orthologs

Genes (142):
- Adrm1 (ADRM1 26S proteasome ubiquitin receptor)
- Akt1 (AKT serine/threonine kinase 1)
- Akt2 (AKT serine/threonine kinase 2)
- Amer1 (APC membrane recruitment protein 1)
- Apc (APC regulator of WNT signaling pathway)
- Axin1 (axin 1)
- Axin2 (axin 2)
- Bcl9 (BCL9, transcription coactivator)
- Bcl9l (BCL9 like)
- Btrc (beta-transducin repeat containing E3 ubiquitin protein ligase)
- Cav1 (caveolin 1)
- Cby1 (chibby 1, beta catenin antagonist)
- Cdc73 (cell division cycle 73)
- Chd8 (chromodomain helicase DNA binding protein 8)
- Crebbp (CREB binding lysine acetyltransferase)
- Csnk1a1 (casein kinase 1, alpha 1)
- Csnk1e (casein kinase 1, epsilon)
- Csnk2a1 (casein kinase 2 alpha 1)
- Csnk2a2 (casein kinase 2 alpha 2)
- Csnk2b (casein kinase 2 beta)
- Ctbp1 (C-terminal binding protein 1)
- Ctnnb1 (catenin beta 1)
- Ctnnbip1 (catenin, beta-interacting protein 1)
- Cul3 (cullin 3)
- Dact1 (dishevelled-binding antagonist of beta-catenin 1)
- Dkk2 (dickkopf WNT signaling pathway inhibitor 2)
- Dkk4 (dickkopf WNT signaling pathway inhibitor 4)
- Dvl1 (dishevelled segment polarity protein 1)
- Dvl2 (dishevelled segment polarity protein 2)
- Dvl3 (dishevelled segment polarity protein 3)
- Ep300 (EP300 lysine acetyltransferase)
- Frat1 (FRAT regulator of WNT signaling pathway 1)
- Frat2 (FRAT regulator of WNT signaling pathway 2)
- Fzd1 (frizzled class receptor 1)
- Fzd2 (frizzled class receptor 2)
- Fzd4 (frizzled class receptor 4)
- Fzd5 (frizzled class receptor 5)
- Fzd6 (frizzled class receptor 6)
- Fzd8 (frizzled class receptor 8)
- Gsk3b (glycogen synthase kinase 3 beta)
- Hdac1 (histone deacetylase 1)
- Hecw1 (HECT, C2 and WW domain containing E3 ubiquitin protein ligase 1)
- Kat5 (lysine acetyltransferase 5)
- Klhl12 (kelch-like family member 12)
- Kremen1 (kringle containing transmembrane protein 1)
- Kremen2 (kringle containing transmembrane protein 2)
- Lef1 (lymphoid enhancer binding factor 1)
- Leo1 (LEO1 component of Paf1/RNA polymerase II complex)
- Lgr5 (leucine rich repeat containing G protein coupled receptor 5)
- Lgr6 (leucine-rich repeat-containing G protein-coupled receptor 6)
- Lrp5 (LDL receptor related protein 5)
- Lrp6 (LDL receptor related protein 6)
- Pip5k1b (phosphatidylinositol-4-phosphate 5-kinase type 1 beta)
- Ppp2ca (protein phosphatase 2 catalytic subunit alpha)
- Ppp2cb (protein phosphatase 2 catalytic subunit beta)
- Ppp2r1a (protein phosphatase 2 scaffold subunit A alpha)
- Ppp2r1b (protein phosphatase 2 scaffold subunit A beta)
- Ppp2r5a (protein phosphatase 2, regulatory subunit B', alpha)
- Ppp2r5b (protein phosphatase 2, regulatory subunit B', beta)
- Ppp2r5c (protein phosphatase 2, regulatory subunit B', gamma)
- Ppp2r5d (protein phosphatase 2, regulatory subunit B', delta)
- Ppp2r5e (protein phosphatase 2 regulatory subunit B', epsilon)
- Psma1 (proteasome 20S subunit alpha 1)
- Psma2 (proteasome 20S subunit alpha 2)
- Psma3 (proteasome 20S subunit alpha 3)
- Psma4 (proteasome 20S subunit alpha 4)
- Psma5 (proteasome 20S subunit alpha 5)
- Psma6 (proteasome 20S subunit alpha 6)
- Psma7 (proteasome 20S subunit alpha 7)
- Psmb1 (proteasome 20S subunit beta 1)
- Psmb2 (proteasome 20S subunit beta 2)
- Psmb3 (proteasome 20S subunit beta 3)
- Psmb4 (proteasome 20S subunit beta 4)
- Psmb5 (proteasome 20S subunit beta 5)
- Psmb6 (proteasome 20S subunit beta 6)
- Psmb6l1 (proteasome 20S subunit beta 6 like 1)
- Psmb7 (proteasome 20S subunit beta 7)
- Psmc1 (proteasome 26S subunit, ATPase 1)
- Psmc2 (proteasome 26S subunit, ATPase 2)
- Psmc3 (proteasome 26S subunit, ATPase 3)
- Psmc4 (proteasome 26S subunit, ATPase 4)
- Psmc5 (proteasome 26S subunit, ATPase 5)
- Psmc6 (proteasome 26S subunit, ATPase 6)
- Psmd1 (proteasome 26S subunit, non-ATPase 1)
- Psmd11 (proteasome 26S subunit, non-ATPase 11)
- Psmd12 (proteasome 26S subunit, non-ATPase 12)
- Psmd13 (proteasome 26S subunit, non-ATPase 13)
- Psmd14 (proteasome 26S subunit, non-ATPase 14)
- Psmd2 (proteasome 26S subunit ubiquitin receptor, non-ATPase 2)
- Psmd3 (proteasome 26S subunit, non-ATPase 3)
- Psmd6 (proteasome 26S subunit, non-ATPase 6)
- Psmd7 (proteasome 26S subunit, non-ATPase 7)
- Psmd8 (proteasome 26S subunit, non-ATPase 8)
- Pygo1 (pygopus family PHD finger 1)
- Pygo2 (pygopus family PHD finger 2)
- Rbx1 (ring-box 1)
- Rnf146 (ring finger protein 146)
- Rnf43 (ring finger protein 43)
- Rps27a (ribosomal protein S27a)
- Rspo1 (R-spondin 1)
- Rspo2 (R-spondin 2)
- Rspo3 (R-spondin 3)
- Rspo4 (R-spondin 4)
- Ruvbl1 (RuvB-like AAA ATPase 1)
- Ryk (receptor-like tyrosine kinase)
- Smarca4 (SWI/SNF related BAF chromatin remodeling complex subunit ATPase 4)
- Smurf2 (SMAD specific E3 ubiquitin protein ligase 2)
- Sost (sclerostin)
- Sox13 (SRY-box transcription factor 13)
- Sox17 (SRY-box transcription factor 17)
- Sox2 (SRY-box transcription factor 2)
- Sox3 (SRY-box transcription factor 3)
- Sox4 (SRY-box transcription factor 4)
- Sox6 (SRY-box transcription factor 6)
- Sox7 (SRY-box transcription factor 7)
- Sox9 (SRY-box transcription factor 9)
- Tcf7 (transcription factor 7)
- Tcf7l1 (transcription factor 7 like 1)
- Tcf7l2 (transcription factor 7 like 2)
- Tert (telomerase reverse transcriptase)
- Tle1 (TLE family member 1, transcriptional corepressor)
- Tle2 (TLE family member 2, transcriptional corepressor)
- Tle3 (TLE family member 3, transcriptional corepressor)
- Tle4 (TLE family member 4, transcriptional corepressor)
- Tnks (tankyrase)
- Tnks2 (tankyrase 2)
- Trrap (transformation/transcription domain-associated protein)
- Ubb (ubiquitin B)
- Ubbl1 (ubiquitin B like 1)
- Ubc (ubiquitin C)
- Usp34 (ubiquitin specific peptidase 34)
- Usp8 (ubiquitin specific peptidase 8)
- Wnt1 (Wnt family member 1)
- Wnt3 (Wnt family member 3)
- Wnt3a (Wnt family member 3A)
- Wnt5a (Wnt family member 5A)
- Wnt8a (Wnt family member 8A)
- Wnt8b (Wnt family member 8B)
- Xiap (X-linked inhibitor of apoptosis)
- Xpo1 (exportin 1)
- Ywhaz (tyrosine 3-monooxygenase/tryptophan 5-monooxygenase activation protein, zeta)
- Znrf3 (zinc and ring finger 3)

Pathway: TCF dependent signaling in response to WNT
Identifier: R-RNO-201681.1
